HP_ABNORMAL_CIRCULATING_ALPHA_FETOPROTEIN_CONCENTRATION
Homo sapiens, MSigDB 2026.2.Hs, Human Phenotype Ontology

Abnormal circulating alpha-fetoprotein concentration. Any deviation from the normal concentration of alpha-fetoprotein in the blood circulation. []

Exact source: HP:0045056

Members (29):
- MAD2L2 (mitotic arrest deficient 2 like 2)
- MPV17 (mitochondrial inner membrane protein MPV17)
- FLI1 (Fli-1 proto-oncogene, ETS transcription factor)
- ZBTB20 (zinc finger and BTB domain containing 20)
- PIGN (phosphatidylinositol glycan anchor biosynthesis class N)
- PEX6 (peroxisomal biogenesis factor 6)
- PKHD1 (PKHD1 ciliary IPT domain containing fibrocystin/polyductin)
- EARS2 (glutamyl-tRNA synthetase 2, mitochondrial)
- DGUOK (deoxyguanosine kinase)
- STK11 (serine/threonine kinase 11)
- NR1H4 (nuclear receptor subfamily 1 group H member 4)
- FAH (fumarylacetoacetate hydrolase)
- PNKP (polynucleotide kinase 3'-phosphatase)
- PIK3R5 (phosphoinositide-3-kinase regulatory subunit 5)
- PKD2 (polycystin 2, transient receptor potential cation channel)
- CTNNB1 (catenin beta 1)
- BCL10 (BCL10 immune signaling adaptor)
- THPO (thrombopoietin)
- MET (MET proto-oncogene, receptor tyrosine kinase)
- FGFR3 (fibroblast growth factor receptor 3)
- FOCAD (focadhesin)
- RNF168 (ring finger protein 168)
- ATM (ATM serine/threonine kinase)
- NGLY1 (N-glycanase 1)
- KIF12 (kinesin family member 12)
- AFP (alpha fetoprotein)
- SETX (senataxin)
- SLC25A13 (solute carrier family 25 member 13)
- KIT (KIT proto-oncogene, receptor tyrosine kinase)
